# abnormal dorsal telencephalic commissure morphology

Organism: Mus musculus
Source: Mouse Genome Informatics, Mammalian Phenotype annotations of single-gene genotypes

any structural anomaly of the fiber tracts that connect the dorsal region of the two cerebral hemispheres and span the longitudinal fissure, including the corpus callosum and hippocampal commissure

Genes whose perturbation gives this phenotype (2):
- Hesx1 (homeobox gene expressed in ES cells): Hesx1<tm3Jpmb>/Hesx1<tm3Jpmb> PMID:19093031
- Mapk8ip3 (mitogen-activated protein kinase 8 interacting protein 3): Mapk8ip3<tm1.1Ysok>/Mapk8ip3<tm1.1Ysok> PMID:17977657

Further genes annotated to more specific terms (135):
- Gfap (glial fibrillary acidic protein)
- Plaa (phospholipase A2, activating protein)
- Emx2 (empty spiracles homeobox 2)
- Usp14 (ubiquitin specific peptidase 14)
- Gatad2b (GATA zinc finger domain containing 2B)
- Cul3 (cullin 3)
- Itsn1 (intersectin 1 (SH3 domain protein 1A))
- Arhgap5 (Rho GTPase activating protein 5)
- Sox3 (SRY (sex determining region Y)-box 3)
- Eml1 (echinoderm microtubule associated protein like 1)
- Fyn (Fyn proto-oncogene, Src family tyrosine kinase)
- Slc1a4 (solute carrier family 1 (glutamate/neutral amino acid transporter), member 4)
- Akt3 (Akt serine/threonine kinase 3)
- Ank2 (ankyrin 2, brain)
- Man2c1 (mannosidase, alpha, class 2C, member 1)
- Dclk1 (doublecortin-like kinase 1)
- Arhgap35 (Rho GTPase activating protein 35)
- Ube3b (ubiquitin protein ligase E3B)
- Msi1 (musashi RNA-binding protein 1)
- Trim9 (tripartite motif-containing 9)
- Nfix (nuclear factor I/X)
- Slc17a5 (solute carrier family 17 (anion/sugar transporter), member 5)
- Mast1 (microtubule associated serine/threonine kinase 1)
- Svbp (small vasohibin binding protein)
- Klf7 (Kruppel-like transcription factor 7 (ubiquitous))
- Efnb1 (ephrin B1)
- Cd81 (CD81 antigen)
- Spock3 (sparc/osteonectin, cwcv and kazal-like domains proteoglycan 3)
- Trim67 (tripartite motif-containing 67)
- hy1 (hydrocephalus 1)
- Thoc2 (THO complex 2)
- Ndst1 (N-deacetylase/N-sulfotransferase (heparan glucosaminyl) 1)
- Slc33a1 (solute carrier family 33 (acetyl-CoA transporter), member 1)
- Clip2 (CAP-GLY domain containing linker protein 2)
- Hfe (homeostatic iron regulator)
- ckr (chakragati)
- Nfib (nuclear factor I/B)
- Myt1l (myelin transcription factor 1-like)
- Bmi1 (Bmi1 proto-oncogene, polycomb ring finger)
- Lynx1 (Ly6/neurotoxin 1)
- Draxin (dorsal inhibitory axon guidance protein)
- Zic2 (zinc finger protein of the cerebellum 2)
- Nr2f1 (nuclear receptor subfamily 2, group F, member 1)
- Rpgrip1l (Rpgrip1-like)
- Tcf4 (transcription factor 4)
- Tubb2b (tubulin, beta 2B class IIB)
- Gli3 (GLI-Kruppel family member GLI3)
- Zdhhc9 (zinc finger, DHHC domain containing 9)
- Dhcr7 (7-dehydrocholesterol reductase)
- Foxc1 (forkhead box C1)
- Hsf1 (heat shock factor 1)
- Suz12 (SUZ12 polycomb repressive complex 2 subunit)
- Iqsec2 (IQ motif and Sec7 domain 2)
- Ctnnb1 (catenin beta 1)
- Itpr3 (inositol 1,4,5-triphosphate receptor 3)
- Map3k12 (mitogen-activated protein kinase kinase kinase 12)
- Dcc (DCC netrin 1 receptor)
- Marcksl1 (MARCKS-like 1)
- Marcks (myristoylated alanine rich protein kinase C substrate)
- Ulk4 (unc-51-like kinase 4)
- Atr (ataxia telangiectasia and Rad3 related)
- Cables1 (CDK5 and Abl enzyme substrate 1)
- Nipbl (NIPBL cohesin loading factor)
- Mid1 (midline 1)
- Hspa5 (heat shock protein family A (Hsp70) member 5)
- Npas3 (neuronal PAS domain protein 3)
- Kptn (kaptin)
- Ap4e1 (adaptor-related protein complex AP-4, epsilon 1)
- Abi2 (abl interactor 2)
- Ntn1 (netrin 1)
- App (amyloid beta precursor protein)
- Shtn1 (shootin 1)
- Pdzd8 (PDZ domain containing 8)
- Nrp1 (neuropilin 1)
- Prdm8 (PR domain containing 8)
- Wasf1 (WASP family, member 1)
- Bhlhe22 (basic helix-loop-helix family, member e22)
- Csf1r (colony stimulating factor 1 receptor)
- Srrm4 (serine/arginine repetitive matrix 4)
- Fgfr2 (fibroblast growth factor receptor 2)
- Ireb2 (iron responsive element binding protein 2)
- Vax1 (ventral anterior homeobox 1)
- Galc (galactosylceramidase)
- Dfb
- Kdm4b (lysine (K)-specific demethylase 4B)
- Kcnq2 (potassium voltage-gated channel, subfamily Q, member 2)
- Aff3 (AF4/FMR2 family, member 3)
- Kif3b (kinesin family member 3B)
- Fzd3 (frizzled class receptor 3)
- Tsku (tsukushi, small leucine rich proteoglycan)
- Enah (ENAH actin regulator)
- Clcn2 (chloride channel, voltage-sensitive 2)
- Zdhhc13 (zinc finger, DHHC domain containing 13)
- Casp9 (caspase 9)
- Lrp2 (low density lipoprotein receptor-related protein 2)
- Sox2 (SRY (sex determining region Y)-box 2)
- Napa (N-ethylmaleimide sensitive fusion protein attachment protein alpha)
- Filip1 (filamin A interacting protein 1)
- Rab18 (RAB18, member RAS oncogene family)
- Nos2 (nitric oxide synthase 2, inducible)
- Ppm1l (protein phosphatase 1 (formerly 2C)-like)
- Tubb3 (tubulin, beta 3 class III)
- Cntnap2 (contactin associated protein-like 2)
- Vangl2 (VANGL planar cell polarity 2)
- Slc12a6 (solute carrier family 12, member 6)
- Canx (calnexin)
- tmm
- Arfgef1 (ARF guanine nucleotide exchange factor 1)
- Tmem67 (transmembrane protein 67)
- Arx (aristaless related homeobox)
- Arid1b (AT-rich interaction domain 1B)
- Chd7 (chromodomain helicase DNA binding protein 7)
- Dscam (DS cell adhesion molecule)
- Emx1 (empty spiracles homeobox 1)
- Mycbp2 (MYC binding protein 2, E3 ubiquitin protein ligase)
- Pfdn1 (prefoldin 1)
- Tert (telomerase reverse transcriptase)
- Fgf2 (fibroblast growth factor 2)
- Map1b (microtubule-associated protein 1B)
- Trappc9 (trafficking protein particle complex 9)
- Zfp423 (zinc finger protein 423)
- Cdk5r1 (cyclin dependent kinase 5, regulatory subunit 1)
- Eif4h (eukaryotic translation initiation factor 4H)
- Marchf7 (membrane associated ring-CH-type finger 7)
- Carm1 (coactivator-associated arginine methyltransferase 1)
- Pah (phenylalanine hydroxylase)
- Pycr2 (pyrroline-5-carboxylate reductase family, member 2)
- tmgc6
- Lhx5 (LIM homeobox protein 5)
- Fezf2 (Fez family zinc finger 2)
- Nfia (nuclear factor I/A)
- Robo1 (roundabout guidance receptor 1)
- Mbp (myelin basic protein)
- ac (absent corpus callosum)
- Npc1 (NPC intracellular cholesterol transporter 1)

Identifier: MP:0008219
Synonyms: abnormal dorsal commissure
Parent terms: is a abnormal brain commissure morphology
Child terms with annotated genes: abnormal corpus callosum morphology (134); abnormal hippocampal commissure morphology (28)
